# aminergic neurotransmitter loading into synaptic vesicle

Organism: Danio rerio
Source: Gene Ontology annotations
Aspect: biological process
Evidence codes: IBA biological aspect of ancestor

The active transport of aminergic neurotransmitters into a synaptic vesicle. This import is fuelled by an electrochemical gradient across the vesicle membrane, established by the action proton pumps.

Genes annotated directly (1):
- slc18a2 (solute carrier family 18 member 2): involved in, IBA

Identifier: GO:0015842
Parent terms: is a amine transport; is a neurotransmitter loading into synaptic vesicle
